Organism: Drosophila melanogaster
Source: Alliance of Genome Resources curated wild-type expression

Genes expressed here (61):
- bbg (big bang): (embryonic stage 7, RNA in situ) PMID:15501232; (embryonic stage 8, RNA in situ) PMID:15501232
- bdg (bedraggled): (embryonic stage 8, RNA in situ) PMID:15501232; (embryonic stage 7, RNA in situ) PMID:15501232
- bnb (bangles and beads): (embryonic stage 7, RNA in situ) PMID:15501232; (embryonic stage 8, RNA in situ) PMID:15501232
- brk (brinker): (embryonic stage 8, RNA in situ) PMID:15501232; (embryonic stage 4, RNA in situ); 3 more
- btl (breathless): (embryonic stage 7, RNA in situ) PMID:15501232; (embryonic stage 8, RNA in situ) PMID:15501232
- cas (castor): (embryonic stage 6, RNA in situ); (embryonic stage 5, RNA in situ); 1 more
- CenB1A (Centaurin beta 1A): (embryonic stage 8, RNA in situ) PMID:15501232; (embryonic stage 7, RNA in situ) PMID:15501232
- comm (commissureless): (embryonic stage 7, RNA in situ) PMID:15501232; (embryonic stage 8, RNA in situ) PMID:15501232
- comm2 (comm2): (embryonic stage 5, RNA in situ); (embryonic stage 4, RNA in situ); 1 more
- CycE (Cyclin E): (embryonic stage 7, RNA in situ) PMID:15501232; (embryonic stage 8, RNA in situ) PMID:15501232
- D (Dichaete): (embryonic stage 8, RNA in situ) PMID:15501232; (embryonic stage 7, RNA in situ) PMID:15501232
- danr (distal antenna-related): (embryonic stage 4, RNA in situ); (embryonic stage 8, RNA in situ) PMID:15501232; 3 more
- dpn (deadpan): (embryonic stage 4, RNA in situ); (embryonic stage 6, RNA in situ); 1 more
- E(spl)m5-HLH (Enhancer of split m5, helix-loop-helix): (embryonic stage 6, RNA in situ); (embryonic stage 5, RNA in situ); 1 more
- E(spl)m8-HLH (Enhancer of split m8, helix-loop-helix): (embryonic stage 5, in situ reporter) PMID:7600959; (embryonic stage 4, RNA in situ); 3 more
- E(spl)mbeta-HLH (Enhancer of split mbeta, helix-loop-helix): (embryonic stage 8, RNA in situ) PMID:15501232; (embryonic stage 7, RNA in situ) PMID:15501232
- Ect3 (Ectoderm-expressed 3): (embryonic stage 7, RNA in situ) PMID:15501232; (embryonic stage 4, RNA in situ); 3 more
- edl (ETS-domain lacking): (embryonic stage 8, RNA in situ) PMID:15501232; (embryonic stage 7, RNA in situ) PMID:15501232
- Egfr (Epidermal growth factor receptor): (embryonic stage 5, RNA in situ); (embryonic stage 6, RNA in situ); 1 more
- en (engrailed): (embryonic stage 6, RNA in situ); (embryonic stage 8, RNA in situ) PMID:15501232; 3 more
- esg (escargot): (embryonic stage 8, RNA in situ) PMID:15501232; (embryonic stage 7, RNA in situ) PMID:15501232
- exd (extradenticle): (embryonic stage 4, RNA in situ); (embryonic stage 6, RNA in situ); 1 more
- Fas1 (Fasciclin 1): (embryonic stage 7, RNA in situ) PMID:15501232; (embryonic stage 8, RNA in situ) PMID:15501232
- glec (gliolectin): (embryonic stage 8, RNA in situ) PMID:15501232; (embryonic stage 7, RNA in situ) PMID:15501232
- goe (gone early): (embryonic stage 7, RNA in situ) PMID:15501232; (embryonic stage 8, RNA in situ) PMID:15501232
- gukh (GUK-holder): (embryonic stage 8, RNA in situ) PMID:15501232; (embryonic stage 7, RNA in situ) PMID:15501232
- hb (hunchback): (embryonic stage 4, RNA in situ); (embryonic stage 6, RNA in situ); 1 more
- HGTX (HGTX): (embryonic stage 7, RNA in situ) PMID:15501232; (embryonic stage 8, RNA in situ) PMID:15501232
- Lpin (Lipin): (embryonic stage 7, RNA in situ) PMID:15501232; (embryonic stage 8, RNA in situ) PMID:15501232
- Mes2 (Mesoderm-expressed 2): (embryonic stage 7, microarray) PMID:15501232; (embryonic stage 8, microarray) PMID:15501232
- Nek2 (Nek2): (embryonic stage 6, RNA in situ); (embryonic stage 4, RNA in situ); 1 more
- nes (nessy): (embryonic stage 7, RNA in situ) PMID:10446276; (embryonic stage 6, RNA in situ) PMID:10446276
- NetA (Netrin-A): (embryonic stage 8, RNA in situ) PMID:15501232; (embryonic stage 7, RNA in situ) PMID:15501232; 3 more
- neur (neuralized): (embryonic stage 4, RNA in situ); (embryonic stage 6, RNA in situ); 1 more
- Ocho (ocho): (embryonic stage 4, RNA in situ); (embryonic stage 6, RNA in situ); 1 more
- odd (odd skipped): (embryonic stage 5, RNA in situ); (embryonic stage 4, RNA in situ); 1 more
- pdm2 (POU domain protein 2): (embryonic stage 8, RNA in situ) PMID:15501232; (embryonic stage 7, RNA in situ) PMID:15501232
- Pfrx (6-phosphofructo-2-kinase): (embryonic stage 5, RNA in situ); (embryonic stage 4, RNA in situ); 1 more
- pxb (pxb): (embryonic stage 8, RNA in situ) PMID:15501232; (embryonic stage 7, RNA in situ) PMID:15501232
- RanGAP (Ran GTPase activating protein): (embryonic stage 6, RNA in situ); (embryonic stage 5, RNA in situ); 1 more
- rho (rhomboid): (embryonic stage 7, RNA in situ) PMID:15501232; (embryonic stage 4, RNA in situ); 3 more
- S (Star): (embryonic stage 5, RNA in situ); (embryonic stage 6, RNA in situ); 3 more
- Sema1b (Semaphorin 1b): (embryonic stage 7, RNA in situ) PMID:15501232; (embryonic stage 8, RNA in situ) PMID:15501232
- Sema5c (Semaphorin 5c): (embryonic stage 8, RNA in situ) PMID:15501232; (embryonic stage 7, RNA in situ) PMID:15501232
- sim (single-minded): (embryonic stage 7, RNA in situ) PMID:15501232; (embryonic stage 4, RNA in situ); 7 more
- slp2 (sloppy paired 2): (embryonic stage 6, RNA in situ); (embryonic stage 5, RNA in situ); 3 more
- sob (sister of odd and bowl): (embryonic stage 6, RNA in situ); (embryonic stage 4, RNA in situ); 1 more
- sog (short gastrulation): (embryonic stage 7, RNA in situ) PMID:15501232; (embryonic stage 8, RNA in situ) PMID:15501232; 3 more
- Sry-beta (Serendipity beta): (embryonic stage 4, RNA in situ); (embryonic stage 5, RNA in situ); 1 more
- Stat92E (Signal-transducer and activator of transcription protein at 92E): (embryonic stage 7, RNA in situ) PMID:15501232; (embryonic stage 8, RNA in situ) PMID:15501232
- stg (string): (embryonic stage 8, RNA in situ) PMID:15501232; (embryonic stage 7, RNA in situ) PMID:15501232
- TfIIFalpha (Transcription factor IIFalpha): (embryonic stage 5, RNA in situ); (embryonic stage 4, RNA in situ); 1 more
- tkv (thickveins): (embryonic stage 7, RNA in situ) PMID:15501232; (embryonic stage 8, RNA in situ) PMID:15501232
- tmod (tropomodulin): (embryonic stage 6, RNA in situ); (embryonic stage 5, RNA in situ); 1 more
- trn (tartan): (embryonic stage 5, RNA in situ); (embryonic stage 6, RNA in situ); 1 more
- tsl (torso-like): (embryonic stage 7, RNA in situ) PMID:15501232; (embryonic stage 8, RNA in situ) PMID:15501232
- Ubx (Ultrabithorax): (embryonic stage 4, RNA in situ); (embryonic stage 6, RNA in situ); 1 more
- wg (wingless): (embryonic stage 8, RNA in situ) PMID:15501232; (embryonic stage 7, RNA in situ) PMID:15501232; 3 more
- wntD (wnt inhibitor of Dorsal): (embryonic stage 8, RNA in situ) PMID:15501232; (embryonic stage 5, RNA in situ); 3 more
- Zasp52 (Z band alternatively spliced PDZ-motif protein 52): (embryonic stage 6, RNA in situ); (embryonic stage 5, RNA in situ); 1 more
- zfh1 (Zn finger homeodomain 1): (embryonic stage 8, RNA in situ) PMID:15501232; (embryonic stage 7, RNA in situ) PMID:15501232

Structure: mesectoderm anlage
Contiguous region of early embryonic cells of the ectoderm anlage that forms a single-cell border between the anlagen of the mesoderm and ventral ectoderm (Campos-Ortega and Hartenstein, 1997; Stathopoulos and Newcomb, 2020). As the mesoderm invaginates and the ventral furrow closes, the two rows of cells come together to form the mesectoderm at the ventral midline of the embryo (Campos-Ortega and Hartenstein, 1997).
Identifier: FBbt:00000109
Parent terms: is a developing embryonic structure; is a anlage; part of ectoderm anlage
